Organism: Candida parapsilosis CDC317
Source: Gene Ontology annotations
Aspect: biological process
Evidence codes: IEA electronic annotation

Genes annotated directly (2):
- CDC28 (cyclin-dependent serine/threonine-protein kinase): acts upstream of or within, IEA
- CDC4 (SCF ubiquitin ligase complex subunit): acts upstream of or within, IEA

GO term: negative regulation of mitotic DNA replication initiation
Any process that stops, prevents or reduces the frequency, rate or extent of DNA replication initiation involved in mitotic DNA replication.
Identifier: GO:1903467
Synonyms: down regulation of DNA replication initiation involved in mitotic cell cycle DNA replication; down regulation of DNA replication initiation involved in mitotic DNA replication; down-regulation of DNA replication initiation involved in mitotic cell cycle DNA replication; down-regulation of DNA replication initiation involved in mitotic DNA replication; downregulation of DNA replication initiation involved in mitotic cell cycle DNA replication; downregulation of DNA replication initiation involved in mitotic DNA replication
Parent terms: is a negative regulation of DNA-templated DNA replication initiation; is a negative regulation of mitotic cell cycle DNA replication; is a regulation of mitotic DNA replication initiation
Regulates: negatively regulates mitotic DNA replication initiation
